TSHZ3 human tf ARCHS4 coexpression
Homo sapiens, Enrichr library ARCHS4 TFs Coexp

Set type: genes whose expression correlates most with the named gene across public RNA-seq samples
Resource: http://amp.pharm.mssm.edu/archs4

Genes (299):
NAV1, CEMIP, CADM1, VSX2, TSC1, LOXL1, ASAP1, CLVS1, CMKLR1, DOCK4, SNX33, FN1, SEC24D, GJC1, NMUR2, ZNF516, FAM197Y9, VEGFC, IGFBP5, PLBD2, CKAP4, ISLR, FOXF1, HCN4, SH3PXD2A,
COL6A3, ARHGEF40, ADAM33, CLIC4, GOLGA3, EVC, HTRA1, EXT1, CDC42EP3, HSFX2, CHRM2, FBN1, ADAMTS1, NDST1, EHD2, RCN3, SNX27, GDAP1, CACNA1E, DDR2, CSMD2, SERPINH1, FNDC9, ZNF697, COL6A1,
SLC9A4, ZC2HC1A, QSOX1, FOXD1, COL1A1, MRGPRF, VASN, RP11-759F5.1, HEG1, NCOA5, HIPK2, MYRIP, PTPRO, PLEKHO2, DPYSL2, MXRA8, TMEM119, UBE4A, MAN2B2, KCNMA1, TANC2, TWIST2, SSC5D, PCDHGA12, OR1AB1P,
C5AR1, PRRX1, DSEL, SYDE1, NUMB, TAGLN, OR7E7P, ATL3, FAT4, GFPT2, FRMD6, ZNF736P9Y, TNKS, TOM1, COL6A2, ARHGEF11, SMPD1, KIRREL1, GREM1, ACTN1, TMEM170B, TFE3, RP11-290L7.3, COL12A1, MAP4K4,
CALD1, MXRA5, IL13RA1, RNF19B, ARPIN, PCDH18, CDC42P1, ADRA2A, NAIF1, SMIM13, TIMP2, CTBP2P8, FCGRT, DIP2C, ITGA5, NKAIN1, JCAD, RTL5, RP11-568K15.1, LRP1, KDM5B, COL5A1, CDH11, PRRX2, TXLNA,
RUNX1T1, MGAT4C, OLFML2B, METRNL, RBFOX1, PCDHGB5, GAS6, PIGCP1, FOXP2, ABCC6P2, ARHGAP20, PDGFRA, PLCXD3, INS, NOP56P3, ALDH1L2, LTBP1, FBLL1, DKK3, ADGRA2, MTF1, FKBP10, RP11-568G11.4, EFEMP2, PARVA,
SNTB2, SBK3, THY1, ENG, EMILIN2, DASS-23B5.1, MRC2, LAMC1, ZNF343, STAC, LGR6, SHISAL1, SOX14, COL3A1, KANK2, EMILIN1, MAFB, TMEM200A, ANGPTL2, PAMR1, RP11-34E5.4, LPAR1, INS-IGF2, MYLK, DHX9P1,
LOX, RUSC2, NTM, IL1R1, IRAG1, SELENON, MMP2, SCARF2, ANTXR1, SIAH3, KIF3C, ADAMTSL1, CLNK, TTYH3, TGFBI, WNT5B, TPM4, CAVIN1, MXRA7, SAMD3, ZYX, UNC5B, LSM11, KIF3A, SIGLEC9,
WSB2, PCOLCE, BNC2, MFAP4, MICAL2, PTPN21, FBLN5, MCF2, ITGBL1, SGIP1, MRAS, PPP1R18, GNAL, LTBP2, ZFP2, RP11-365F18.3, TECPR2, PEG3, FLRT2, P3H3, RP11-3K24.3, CHL1, VIPAS39, LRATD1, NID2,
TRAM2, SSH1, MYL9, LOXL2, PGM2L1, DAB2, RAB3B, EPHB2, SPOCK1, SH3BP5, PDZRN3, LRP12, MAP7D1, GTF2IRD1P1, AFAP1, PFKFB2, FAM20C, SCN3B, PRDM8, RBPJ, EBF3, GNAQP1, CCDC80, SASH1, MTCO1P11,
BACE1, NDST3, CREB3L1, SLC22A14, PXDN, SNX18, PODN, ADAMTS2, BGN, RP11-61L23.2, ZNF469, CA10, WDFY3, AC009948.7, CTIF, PCDHGA11, NRP1, CTHRC1, TP53BP1, GLT1D1, FSTL1, RTN4, RECK, R3HDM2, MAFA,
CD248, SNAI2, FAM234B, SH3PXD2B, RANBP3L, RHOQ, TWIST1, ULBP3, MMP14, CSNK1A1P1, DYRK2, TBL1X, SIRPA, PDGFRB, CLMP, GPX8, BDKRB2, COL1A2, COL16A1, RAB3C, ZNF784, TBC1D24, SIRPB1, GPR176
